BRF1 (Homo sapiens): relations recorded in curated interaction databases

BRF1 interacts with A2M (BioGRID) [PMID 30413534]; ACLY (BioGRID) [PMID 30413534]; ACSL4 (IntAct/BioGRID) [PMID 26496610]; ACTN4 (BioGRID) [PMID 30413534]; AGRN (BioGRID) [PMID 29872149]; ALPI (BioGRID) [PMID 30413534]; ALPP (BioGRID) [PMID 30413534]; AP2A1 (BioGRID) [PMID 30413534]; APEX1 (BioGRID) [PMID 28986522]; APP (BioGRID) [PMID 21832049]; ASF1A (BioGRID) [PMID 23602572]; C4A (BioGRID) [PMID 30413534]; CAPZB (BioGRID) [PMID 35271311]; CLEC4C (BioGRID) [PMID 33961781]; CSNK2A1 (BioGRID/HPRD) [PMID 11997511]; CSNK2A2 (BioGRID) [PMID 11997511]; CXCR4 (BioGRID) [PMID 33961781]; DBN1 (BioGRID) [PMID 30413534]; DCD (BioGRID) [PMID 30413534]; DTNBP1 (IntAct/BioGRID) [PMID 17043677]; ECT2 (BioGRID) [PMID 31586073]; EFTUD2 (BioGRID) [PMID 30413534]; FAM83H (BioGRID) [PMID 30413534]; FLII (BioGRID) [PMID 30413534]; FLNB (BioGRID) [PMID 30413534].
BRF1 interacts with GTF3A (HPRD) [PMID 12711686]; GTF3C1 (HPRD) [PMID 12711686]; GTF3C2 (HPRD) [PMID 10373544]; GTF3C3 (BioGRID/HPRD) [PMID 10373544]; GTF3C4 (HPRD) [PMID 10523658]; GTF3C5 (BioGRID/HPRD) [PMID 10373544]; H1-2 (BioGRID) [PMID 30413534]; HIRA (BioGRID) [PMID 23602572]; HNRNPU (BioGRID) [PMID 30413534]; HSP90AA1 (BioGRID) [PMID 30413534]; HSPA4 (BioGRID) [PMID 30413534]; HSPH1 (BioGRID) [PMID 30413534]; ITPRID2 (BioGRID) [PMID 30413534]; KIF14 (BioGRID) [PMID 31586073]; KIF20A (BioGRID) [PMID 31586073]; KRT17 (BioGRID) [PMID 30413534]; LDLRAD1 (BioGRID) [PMID 33961781]; LMNA (BioGRID) [PMID 35271311]; LRRFIP1 (BioGRID) [PMID 30413534]; LUZP1 (BioGRID) [PMID 30413534]; MISP (BioGRID) [PMID 30413534]; NCL (BioGRID) [PMID 30413534]; NOLC1 (BioGRID) [PMID 30413534]; NOP2 (BioGRID) [PMID 30413534]; PARP1 (BioGRID) [PMID 30413534].
BRF1 interacts with PCBD2 (IntAct/BioGRID) [PMID 20211142]; PCBP2 (BioGRID) [PMID 30413534]; POLR1C (BioGRID) [PMID 35271311]; POLR1D (BioGRID) [PMID 35271311]; POLR2F (BioGRID) [PMID 35271311]; POLR2H (BioGRID) [PMID 35271311]; POLR2K (BioGRID) [PMID 35271311]; POLR3B (BioGRID) [PMID 35271311]; POLR3E (IntAct/BioGRID) [PMID 26496610]; POLR3F (BioGRID/HPRD) [PMID 9171375, 35271311]; POTEI (BioGRID) [PMID 30413534]; PPFIA1 (BioGRID) [PMID 30413534]; PPP1R12A (BioGRID) [PMID 30413534]; PPP1R9B (BioGRID) [PMID 30413534]; PPP2R5A (BioGRID) [PMID 30413534]; PRC1 (BioGRID) [PMID 31586073]; PRPF4 (BioGRID) [PMID 30413534]; PSMC1 (BioGRID) [PMID 30413534]; PTBP1 (BioGRID) [PMID 30413534]; PXDN (BioGRID) [PMID 30413534]; RAI14 (BioGRID) [PMID 30413534]; RB1 (BioGRID/HPRD) [PMID 9169441, 10330166, 11997511]; RBL1 (BioGRID/HPRD) [PMID 10330166]; RBL2 (BIND/BioGRID/HPRD) [PMID 10330166]; RHOU (BioGRID) [PMID 26598620].
BRF1 interacts with RLIM (BioGRID) [PMID 30413534]; S100A8 (BioGRID) [PMID 30413534]; SERBP1 (BioGRID) [PMID 30413534]; SND1 (BioGRID) [PMID 30413534]; SOST (BioGRID) [PMID 22206666]; SUMO2 (BioGRID) [PMID 30413534]; TBP (IntAct/BioGRID/HPRD) [PMID 7624363, 10373544, 10921893, 11809839, 16713569, 18391023 and 3 more]; TCF20 (IntAct/BioGRID) [PMID 26496610]; TP53 (BioGRID/HPRD) [PMID 8943363]; TRIM27 (BioGRID) [PMID 30413534]; TRIM67 (BioGRID) [PMID 36215168]; UBC (BioGRID) [PMID 23314748, 30413534]; UBN1 (BioGRID) [PMID 23602572]; USP28 (BioGRID) [PMID 30413534]; VBP1 (IntAct/BioGRID) [PMID 26496610]; VPS50 (IntAct/BioGRID) [PMID 26496610]; ZNF649 (BioGRID) [PMID 30413534].
BRF1 is in a complex with BDP1 (IntAct/CORUM) [PMID 11121026, 12381659, 12711686, 14681455]; GTF3A (CORUM) [PMID 12711686]; GTF3C1 (CORUM) [PMID 12711686]; GTF3C2 (CORUM) [PMID 12711686]; GTF3C3 (CORUM) [PMID 12711686]; GTF3C4 (CORUM) [PMID 12711686]; GTF3C5 (CORUM) [PMID 12711686]; TBP (IntAct/CORUM) [PMID 11121026, 12381659, 12711686, 14681455].